microRNA set: Leukemia Myelogenous Chronic BCR-ABL Positive
Species: Homo sapiens
Database: miEAA, miRWalk Diseases mature

microRNAs (9):
hsa-miR-107, hsa-miR-10a-5p, hsa-miR-122-5p, hsa-miR-203a-3p, hsa-miR-221-3p, hsa-miR-222-3p, hsa-miR-30a-5p, hsa-miR-326, hsa-miR-34a-5p
